Phenotype: decreased skeletal muscle size
Species: Mus musculus
Database: Mouse Genome Informatics, Mammalian Phenotype annotations of single-gene genotypes
Description: less than average dimensions of one or more of the muscles of the skeleton
Identifier: MP:0010240
Parent terms: is a decreased skeletal muscle mass; is a abnormal skeletal muscle size
Child terms with annotated genes: skeletal muscle atrophy (56); skeletal muscle hypoplasia (4); skeletal muscle hypotrophy (1); decreased skeletal muscle weight (24)

Genes whose perturbation gives this phenotype (4):
- Col6a1 (collagen, type VI, alpha 1): Col6a1<tm1Sngi>/Col6a1<tm1Sngi> PMID:28043812
- Hoxc10 (homeobox C10): Hoxc10<tm1Emca>/Hoxc10<tm1Emca> PMID:19623272
- Lmod3 (leiomodin 3 (fetal)): Lmod3<em1Eno>/Lmod3<em1Eno> PMID:25774500
- Synm (synemin, intermediate filament protein): Synm<tm1.1(KOMP)Vlcg>/Synm<tm1.1(KOMP)Vlcg> PMID:25567810

Further genes annotated to more specific terms (78):
Des, Vapb, Plaa, Ttpa, Barx2, nad, Pax7, Prmt7, Mdga2, Dnm2, Ttn, Pabpn1, Itga7, Slc6a8, Nf1, Chat, Lamc1, Tmem263, Clcc1, Slc6a6, Morc2a, Ar, Ighmbp2, Clp1, Wfikkn2,
Ryr1, Rps6kb1, Ppargc1a, Mtor, Hat1, Dnajb4, Chrne, Dmd, Slc18a3, Myh4, Cfap276, Bub1b, Col6a3, uns, Scn4a, Vegfa, Wasf1, Myh3, Tardbp, Rb1, Zfp106, Col13a1, Tcap, Ndnf, R3hdml,
H6pd, Agrn, Mtm1, Selenon, Efemp1, Insr, Asah1, Notch3, Tnnt1, Scyl1, Fst, B4gat1, Als2, Cacna2d2, Magel2, Pla2g6, Ldb3, Hoxb2, Tgfa, Hnrnpa1, Rrm2b, Acta1, Vps54, Ndrg1, Wfikkn1,
Stim1, Nos1, Col12a1
